Organism: Homo sapiens
Source: miEAA, TransmiR Transcription factors precursor

microRNAs (1):
hsa-mir-122

microRNA set: HNF3B
